# IKZF4 (IKAROS family zinc finger 4)

Organism: Homo sapiens
Source: ChEA3 tissue library, pancreas
Content: genes co-expressed with the factor in samples of this tissue

Co-expressed genes (300):
EP300, MASP2, HIVEP1, ATXN7, MTCYBP3, MTND5P2, RP11-573M3.3, TPM3P1, KCTD9P5, OLA1P1, RP11-328C8.2, PHF21A, SPRED3, NPM1P30, KB-1907C4.2, OCLM, RP11-392A14.9, RP11-551G24.2, GPR135, CLIP3, RP11-571F15.2, RP11-927P21.12, MORF4L1P1, BRD7P4, RFKP1,
HIVEP2, MTND1P11, DNAJC19P5, SOX5, COX6CP13, MTCO3P17, VEZF1, RP11-334A14.2, MTND5P26, RP3-425C14.6, USF3, NIFKP8, IQCN, RFX7, RPL12P20, RP11-548H18.2, MTND6P32, HMGN1P2, ZNF571, MAMLD1, MFSD1P1, HADHAP1, NUTM2HP, IDI2, YLPM1,
MTND4P10, MTND4P14, WAC, MTND2P2, UQCRFS1P3, RP11-359I18.1, DNAJC19P1, GATAD2B, ETV6, KCNAB1, GPR75, ZNF746, LATS1, RPL36AP33, RP11-82O19.2, AC008074.1, PCLO, RLIMP1, RSL24D1P8, AC012513.4, WDR19, RP11-668G10.2, AAK1, OR10D3, RIMKLBP1,
ZDHHC14, HNRNPA1P29, NCOA6, KCNJ9, MTATP6P19, MTND6P18, KMT2C, RP11-950K24.2, REV3L, CNOT4, RP3-406A7.5, MTCO2P11, RP11-444E17.6, MTND4LP16, RP11-382B18.5, SLC35F4, MTRNR2L13, PTP4A1P7, PCDHGA7, DAO, TRPC7, SEC24B, MAP1B, NLRP11, TAC4,
RP11-88H1.1, MTCO3P2, HNRNPA1P15, MTATP6P17, RP1-232L22__A.1, RP11-17P16.2, FAM167A, AURKAP1, AC131056.6, TECTA, NPM1P43, ELL2, TAS2R15P, RAB36, HYDIN2, FCF1P4, RP11-289A15.1, ANKRD17, TRIM33, AC006133.3, PSMD8P1, C3orf49, DSCAM, BCOR, SYNJ1,
RGS7, QRSL1P3, OR5AU1, ZNF462, HMGB3P7, PXK, AIG1P1, RP11-332O19.2, MTCO3P35, RP5-1073F15.1, SPEN, EIF4A1P8, TMOD1, HCG19P, UHRF2P1, PPP4R4, CTD-2339M3.1, XXBAC-B476C20.11, MTCYBP32, SEPTIN7P1, SLC22A5, RP11-164N20.2, ASB15, MTND4LP3, EBLN2,
ABI2, MTND5P14, MTCO1P11, POM121C, RP5-926E3.1, HSPD1P11, SETD2, UBE2Q2P8, TOX, SCAF4, RP1-37N7.6, CACNB2, AC004893.10, MLLT10, HNRNPA1P68, RP11-640N20.5, RP11-713H12.2, MTND4LP24, RBBP6, NIPA2P1, RP11-511H9.3, KLF7, CABS1, PPP3R2, SMG7,
RPRD2, MAPK6P3, RUNX1T1, BRAF, HNRNPA3P10, ZNF275, HNRNPA1P76, RP11-399E6.2, RP11-537I16.2, RP11-359H3.4, CYCSP38, TPT1P10, PSMD10P1, RP11-697E2.6, AURKC, RP11-174N3.4, DNAJC19P4, GABRB2, JMJD1C, MTATP6P11, CHIAP3, MTND4LP21, RP11-434C1.5, NUP214, PBOV1,
MTND5P15, ACR, UBN2, MTND4LP22, POU6F2, SETBP1, RSL24D1P2, MYO16, RP11-397P13.7, MTCO2P17, RP11-182I10.1, SNRPCP4, TULP2, RP1-102E24.6, RP11-226E21.4, RP1-298M8.1, YBX1P8, RP11-710E1.1, LRRC37A3, KANSL1, HMGB3P26, BACH2, RP11-382A20.1, NCOA1, EEF1A1P39,
DTNA, RP11-759A9.2, CIR1P2, RPL7P35, AP000641.1, RAB7A, RP11-775J23.2, CALM2P2, PER3, GPATCH2L, RP11-814E24.3, AP004289.2, MTRNR2L12, RP11-400K9.2, TET2, PRR14L, AP000687.1, RP11-434C1.6, SERTM1, MTND4P32, NAV1, RP11-834C11.7, CFAP91, RP11-527L4.9, RP11-136F16.2,
ASH1L, RP11-159H10.4, RP11-677N16.1, RP11-505K9.4, MTATP6P24, CTB-95B16.1, GRIA3, CYB5D1, H2AZP4, DNAJC19P6, RP11-592P9.3, PCDHB6, RP11-927P21.6, RP11-382D8.3, MTRNR2L1, OR8A3P, SEC61A2, CEP68, WDFY2, AKAP6, RNF150, AP000860.2, RICTOR, PRDM2, CA10,
NF1, RP11-655M14.4, ST13P12, MTND3P17, MAP2, PTH2R, SUPT20H, POTEJ, HSPA8P19, RP11-56B16.1, KRT8P43, RP11-1113L8.6, RP11-62C3.8, RNF32, WDFY3, OR7E87P, PABPC1P3, NMNAT2, RNF111, KMT2A, RP11-512N21.1, RP13-1056D16.2, SCN3B, RP11-407N17.2, PAICSP1
